breast cancer
Homo sapiens, Harmonizome dataset GAD Gene-Disease Associations

A thoracic cancer that originates in the mammary gland. (Human Disease Ontology, DOID_1612)

Set type: disease
Association: gene-disease associations curated from genetic association studies
Measurement: genetic association by data aggregation from genome-wide association and other genetic association studies

Genes (771):
AATF ABCB1 ABCC11 ABCC2 ABCC4 ABL1 ABO ABRAXAS1 ACACA ACAD10 ACD ACE ACOT13 ACTB ADAMTS18 ADH1B ADH1C ADIPOQ ADIPOR1 ADRB2 ADRB3 AGT AGTR1 AGTR2 AHR
AJUBA AKAP13 AKAP9 AKR1C1 AKR1C2 AKR1C3 AKR1C4 ALDH1A1 ALDH2 ALDH3A1 ALOX12B ALOX5AP ANKLE1 ANKRD62P1-PARP4P3 APC APEX1 APOE AR ARHGAP10 ARHGEF2 ARL11 ASPM ATF1 ATM ATP1B2
ATR ATRIP ATRX AURKA AURKB AURKC AXIN1 AXIN2 BACH1 BAP1 BARD1 BBS4 BCCIP BCL2 BHMT BID BLM BRCA1 BRCA2 BRIP1 BTLA C1QA CALCOCO1 CALCR CAMK1D
CARM1 CASP10 CASP8 CAT CBR1 CBR3 CCDC170 CCL1 CCN1 CCNB1 CCND1 CCND2 CCND3 CCNE1 CCNO CCP110 CCR5 CCR7 CD4 CD44 CD93 CDC14A CDC16 CDC20 CDC25B
CDC25C CDC27 CDC34 CDH1 CDK11A CDK11B CDK2 CDK4 CDK6 CDK7 CDKN1A CDKN1B CDKN2A CDKN2B CDKN2C CDKN2D CENPF CEP250 CETN2 CETN3 CGB5 CHDH CHEK1 CHEK2 CHST3
CHUK CKAP5 CLASP1 CLCA2 CLEC16A CLSPN CNTNAP1 CNTNAP4 CNTROB COASY COL1A1 COMT COX11 CREBBP CRY2 CSH1 CSNK1D CSNK1E CSNK2A1 CTCFL CTLA4 CTNNB1 CWF19L2 CXCL12 CXCL8
CXCR2 CXCR4 CYP11A1 CYP11B1 CYP11B2 CYP17A1 CYP19A1 CYP1A1 CYP1A2 CYP1B1 CYP2B6 CYP2C19 CYP2C8 CYP2C9 CYP2D6 CYP2E1 CYP3A4 CYP3A5 CYP3A7 DAPK1 DCLRE1C DCN DCTN1 DCTN5 DDB2
DHFR DHX9 DIRAS3 DMBT1 DMC1 DMTF1 DNASE1 DNM2 DNMT1 DNMT3B DPF3 DRD2 DRD3 ECHDC1 EGF EGFR EHF ELMO1 EMC1 EME1 EMG1 EMSY EP300 EPHX1 EPM2AIP1
ERBB2 ERCC1 ERCC2 ERCC3 ERCC4 ERCC5 ERCC6 ERCC8 ESPL1 ESR1 ESR2 ESRRG EXO1 F2 F5 FANCA FANCB FANCC FANCD2 FANCE FANCF FANCG FANCI FANCL FANCM
FAS FASLG FASN FBN1 FBXL7 FBXO10 FBXW7 FCER1A FCGR1BP FCGR2A FCGR2B FCGR3A FEN1 FGFR1 FGFR2 FGFR4 FN1 FOXA1 FOXP3 FUT2 FUT3 FZR1 GADD45A GATA3 GC
GEN1 GH1 GHR GHRH GHRHR GHRL GHSR GIPC3 GLG1 GLO1 GNB3 GNRH1 GP1BA GPC1 GPER1 GPSM2 GPX1 GPX4 GRIK1 GRIP1 GSK3B GSTA1 GSTA2 GSTM1 GSTM2
GSTM3 GSTM4 GSTM5 GSTO1 GSTO2 GSTP1 GSTT1 GTF2A1 GTF2E1 GTF2F1 GZMB H19 H2AX HCN1 HDAC2 HFE HGF HIF1A HLA-A HLA-B HLA-C HLA-DPB1 HLA-DQA1 HLA-DQB1 HLA-DRB1
HMMR HMOX1 HNRNPDL HP HRAS HSD11B1 HSD11B2 HSD17B1 HSD17B2 HSD17B3 HSD17B4 HSD17B7 HSD17B8 HSD3B1 HSP90AA1 HUS1 ICAM1 IFNG IGF1 IGF1R IGF2R IGFALS IGFBP1 IGFBP2 IGFBP3
IGFBP4 IGFBP5 IGFBP6 IGK IL10 IL12A IL12B IL13 IL17A IL18 IL1A IL1B IL1RN IL2 IL4 IL4R IL5 IL6 IRAK3 IRS1 IRS2 ITGA2 ITGA3 ITGA6 ITGAV
ITGB2 ITGB3 ITGB4 ITGB5 JAK2 JMY JUN JUND KAT2B KATNA1 KATNB1 KDR KIF11 KIF23 KIF2A KIF2C KISS1 KITLG KL KLK2 KLK3 KLK4 KLKB1 KMT5A KPNB1
KRAS LATS1 LATS2 LCT LEP LEPR LHCGR LIG1 LIG3 LIG4 LMO4 LOX LRP1 LSM2 LSP1 LTA LUM LZTS1 LZTS2 MAGED2 MAP3K1 MAPK1 MAPK8 MAPK9 MAPRE1
MBD2 MBL2 MBP MCM2 MCM3 MCM4 MCM5 MCM6 MCM7 MCPH1 MDM2 MDM4 MED1 MEF2C MGMT MICA MIR125A MIR125B1 MIR125B2 MIR128-1 MIR128-2 MIR146A MIR17 MIR191 MIR196A2
MIR20A MIR21 MIR223 MIR24-1 MIR24-2 MIR27A MIR29B1 MIR29B2 MIR30C1 MIR30C2 MIR499A MIR920 MLF2 MLH1 MLH3 MLXIPL MMP1 MMP12 MMP13 MMP2 MMP3 MMP7 MMP8 MMP9 MPG
MPO MRE11 MRPS30 MS4A1 MSH2 MSH3 MSH6 MSX1 MT-CYB MT-ND1 MT-ND3 MT-ND5 MT-TL2 MTHFD1 MTHFR MTR MTRR MUC1 MUC5AC MUC6 MUS81 MUTYH MYC MYCL MYH7B
MYT1 NAT1 NAT2 NBN NCAPD2 NCF2 NCF4 NCOA1 NCOA2 NCOA3 NCOR1 NCOR2 NDC80 NEIL1 NEIL2 NEK10 NEK2 NEK7 NEK9 NFE2L2 NFKB1 NFKBIA NFKBIE NIN NME1
NMI NOD2 NOS1 NOS2 NOS3 NOTCH2 NPAS2 NPM1 NPM2 NQO1 NQO2 NR1I2 NR4A2 NRIP1 NRXN2 NUF2 NUMA1 ODC1 OGG1 OR10J3 PAK1 PALB2 PARD3 PBOV1 PCNA
PCNT PELP1 PEMT PER1 PGC PGR PHB1 PIK3CA PIK3CB PIK3CG PIN1 PINX1 PLCG2 PLD3 PLK1 PLK2 PLK3 PLK4 PMS1 PMS2 POLB POLD1 POLE POLH POLI
POLK POLQ PON1 POT1 POU1F1 PPARA PPARGC1A PPFIBP2 PPM1E PPP1R13L PPP2R1A PPP2R1B PPP2R2A PPP2R5E PRDM10 PRKCA PRKDC PRL PRLR PRMT1 PTCH1 PTEN PTGDS PTGES PTGIS
PTGS1 PTGS2 PTPRJ PTPRN2 PTTG1 RABGAP1L RAD1 RAD17 RAD18 RAD23A RAD23B RAD50 RAD51 RAD51B RAD51C RAD51D RAD52 RAD54L RANBP1 RASSF1 RASSF5 RB1 RBBP8 RELN REV1
REV3L RFC1 RHOBTB2 RHOC RIPK1 RNASEL RNF146 ROCK2 RPA1 RPA2 RPA3 RPS6KA1 RRAS2 RRP1B SCGB3A1 SEM1 SEPTIN4 SERPINE1 SHARPIN SHBG SHC1 SHMT1 SIPA1 SKP2 SLC20A1
SLC22A16 SLC2A1 SLC35G6 SLC40A1 SLC45A2 SLC4A7 SLC6A3 SLC6A4 SMAD3 SMARCA2 SMARCA4 SNORD50A SNRPB SOD1 SOD2 SPAG5 SPINT1 SPOCK2 SRA1 SRD5A1 SRD5A2 SREBF1 SST SSTR1 SSTR2
SSTR3 SSTR4 SSTR5 ST14 STAT1 STAT3 STAT5A STAT5B STAT6 STIP1 STK11 STS STXBP4 SULT1A1 SULT1A2 SULT1E1 SULT2A1 SULT2B1 TACC1 TACC2 TACC3 TBP TBX2 TBX4 TBXAS1
TCF7L2 TEP1 TERC TERF1 TERF2 TERF2IP TERT TEX14 TFR2 TFRC TGFB1 TGFBR1 TGFBR2 THEMIS THEMIS2 TIMP2 TIMP3 TLK2 TLR1 TLR2 TLR3 TLR4 TLR6 TLR9 TMPRSS6
TNF TNFRSF10A TNFRSF10B TNFRSF1A TNFRSF1B TNFSF10 TNKS TNKS2 TNR TOMM40 TOP2A TOPBP1 TOX3 TP53 TP53BP1 TP73 TPX2 TRIT1 TTK TUBD1 TUBE1 TUBG1 TUBG2 TUBGCP4 TWIST1
TXN TXN2 TXNRD1 TXNRD2 TYMS UBE2I UGT1A UGT1A1 UGT1A6 UGT1A9 UGT2B11 UGT2B15 UGT2B4 UGT2B7 UIMC1 UQCRFS1 USP1 VCP VDR VEGFA VNN2 VTCN1 WEE1 WRAP53 WRN
XK XPA XPC XRCC1 XRCC2 XRCC3 XRCC4 XRCC5 XRCC6 YPEL1 YPEL2 YPEL3 YPEL4 YPEL5 YWHAE YWHAG YWHAH YWHAQ ZNF350 ZWILCH ZWINT
